Organism: Mycobacterium tuberculosis H37Rv
Source: iModulonDB, dataset modulome
Method: independent component analysis of an RNA expression compendium
Expression variance explained: 1.13%

Member genes:
- eccB3 (Rv0283): ESX-3 secretion system protein EccB3 [Function unknown]
- eccC3 (Rv0284): ESX-3 secretion system protein EccC3 [Cell cycle control, cell division, chromosome partitioning]
- PE5 (Rv0285): PE family protein PE5 [Function unknown]
- PPE4 (Rv0286): PPE family protein PPE4 [Cell motility]
- esxG (Rv0287): ESAT-6 like protein EsxG
- esxH (Rv0288): ESAT-6-like protein EsxH [Function unknown]
- espG3 (Rv0289): ESX-3 secretion-associated protein EspG3 [Function unknown]
- eccD3 (Rv0290): ESX-3 secretion system protein EccD [Function unknown]
- mycP3 (Rv0291): membrane-anchored mycosin MycP [Post-translational modification, protein turnover,and chaperones]
- Rv0338c: iron-sulfur-binding reductase [Energy production and conversion]
- Rv0449c: hypothetical protein [Function unknown]
- mmpL4 (Rv0450c): transmembrane transport protein MmpL4 [Function unknown]
- mmpS4 (Rv0451c): membrane protein MmpS4 [Function unknown]
- Rv0481c: hypothetical protein [Function unknown]
- Rv1342c: hypothetical protein [Function unknown]
- lprD (Rv1343c): lipoprotein LprD [Defense mechanisms]
- mbtL (Rv1344): acyl carrier protein MbtL [Lipid transport and metabolism]
- mbtM (Rv1345): long-chain-fatty-acid--ACP ligase MbtM [Lipid transport and metabolism]
- mbtN (Rv1346): acyl-[acyl-carrier-protein] dehydrogenase MbtN [Lipid transport and metabolism]
- mbtK (Rv1347c): lysine N-acetyltransferase MbtK [Translation, ribosomal structure and biogenesis]
- irtA (Rv1348): iron ABC transporter ATP-binding protein/permease IrtA [Inorganic ion transport and metabolism]
- irtB (Rv1349): iron ABC transporter ATP-binding protein/permease IrtB [Defense mechanisms]
- Rv1519: hypothetical protein [Amino acid transport and metabolism]
- Rv1520: sugar transferase [Cell wall/membrane/envelope biogenesis]
- Rv1847: esterase [Secondary metabolites biosynthesis, transport, and catabolism]
- hisG (Rv2121c): ATP phosphoribosyltransferase [Nucleotide transport and metabolism]
- hisE (Rv2122c): phosphoribosyl-ATP pyrophosphatase [Amino acid transport and metabolism]
- PPE37 (Rv2123): PPE family protein PPE37 [Cell motility]
- Rv2377c: hypothetical protein [Function unknown]
- mbtG (Rv2378c): L-lysine N6-monooxygenase [Secondary metabolites biosynthesis, transport, and catabolism]
- mbtF (Rv2379c): peptide synthetase [Secondary metabolites biosynthesis, transport, and catabolism]
- mbtE (Rv2380c): peptide synthetase [Secondary metabolites biosynthesis, transport, and catabolism]
- mbtD (Rv2381c): polyketide synthetase [Lipid transport and metabolism]
- mbtC (Rv2382c): polyketide synthetase [Secondary metabolites biosynthesis, transport, and catabolism]
- mbtB (Rv2383c): phenyloxazoline synthase [Secondary metabolites biosynthesis, transport, and catabolism]
- mbtA (Rv2384): 2,3-dihydroxybenzoate-AMP ligase [Secondary metabolites biosynthesis, transport, and catabolism]
- mbtJ (Rv2385): acetyl hydrolase [Lipid transport and metabolism]
- mbtI (Rv2386c): salicylate synthase [Coenzyme transport and metabolism]
- Rv2622: methyltransferase [Secondary metabolites biosynthesis, transport, and catabolism]
- Rv3402c: hypothetical protein [Cell wall/membrane/envelope biogenesis]
- Rv3403c: hypothetical protein [Function unknown]
- Rv3839: hypothetical protein [Function unknown]
- Rv3840: transcriptional regulator [Transcription]
- bfrB (Rv3841): bacterioferritin BfrB [Inorganic ion transport and metabolism]

iModulon: IdeR iModulon
Regulator: ideR
Function: Metal-Dependent DNA-Binding protein that controls genes related to iron metabolism
Category: Metal Related
Overlap with the known regulon: precision 84%, recall 84%
